# GOMF_POSTSYNAPTIC_NEUROTRANSMITTER_RECEPTOR_ACTIVITY

Organism: Mus musculus
Source: MSigDB 2026.2.Mm, GO molecular function

postsynaptic neurotransmitter receptor activity

Members (27):
Anxa9 Chrm1 Chrm2 Chrm3 Chrm4 Chrm5 Chrna1 Chrna10 Chrna2 Chrna3 Chrna4 Chrna5 Chrna6 Chrna7 Chrna9 Chrnb1 Chrnb2 Chrnb3 Chrnb4 Chrnd Chrne Chrng Drd1 Drd2 Drd3
Drd4 Drd5

Exact source: GO:0098960
